Set: 8-oxo-7,8-dihydrodeoxyguanosine triphosphate pyrophosphatase activity
Species: Homo sapiens
Database: Harmonizome dataset GO Molecular Function Annotations 2015
Description: Catalysis of the reaction: 8-oxo-7,8-dihydrodeoxyguanosine-triphosphate + H2O = 8-oxo-7,8-dihydrodeoxyguanosine phosphate + diphosphate. 8-oxo-7,8-dihydrodeoxyguanosine-triphosphate, or 8-oxo-dGTP, is the oxidised form of the free guanine nucleotide and can act as a potent mutagenic substrate for DNA synthesis causing transversion mutations. 8-oxo-dGTPase hydrolyses 8-oxo-dGTP to its monophosphate form to prevent the misincorporation of 8-oxo-dGTP into cellular DNA. (Gene Ontology, GO_0035539)
Link: http://amigo.geneontology.org/amigo/term/GO:0035539
Set type: molecular function

Genes (2):
NUDT1, NUDT15
